PMC2929604__F1
Homo sapiens, Harmonizome dataset PFOCR Pathway Figure Associations 2024

Role of TLR4 in hepatic I/R injury (Pathway Figure Optical Character Recognition, )

Study: PMC2929604
Link: https://pfocr.wikipathways.org/figures/PMC2929604__F1.html
Set type: pathway
Association: protein-pathway associations extracted from figures in published literature
Measurement: association by literature curation

Genes (7):
- CXCL10 (C-X-C motif chemokine ligand 10)
- HMGB1 (high mobility group box 1)
- IRF1 (interferon regulatory factor 1)
- IRF3 (interferon regulatory factor 3)
- MAL (mal, T cell differentiation protein (MAL blood group))
- MYD88 (MYD88 innate immune signal transduction adaptor)
- TLR4 (toll like receptor 4)
